negative regulation of growth
Canis lupus familiaris, Gene Ontology annotations

Any process that stops, prevents or reduces the rate or extent of growth, the increase in size or mass of all or part of an organism.

Identifier: GO:0045926
Synonyms: down regulation of growth; down-regulation of growth; downregulation of growth
Parent terms: is a regulation of growth; is a negative regulation of biological process
Regulates: negatively regulates growth
Child terms with annotated genes: negative regulation of cell growth (66); negative regulation of developmental growth (23)
Aspect: biological process
Evidence codes: IEA electronic annotation; ISS sequence or structural similarity

Genes annotated directly (2):
- MT1E (metallothionein 1E): involved in, ISS
- MT2A (metallothionein 1H): involved in, ISS

Genes annotated directly: involved in, IEA (4):
CDKN1A, STK3, ING5, CDKN1B

Further genes annotated to more specific terms (76):
- ABHD17A (abhydrolase domain containing 17A, depalmitoylase)
- ACVR1B (activin A receptor type 1B)
- ADAM15 (ADAM metallopeptidase domain 15)
- BMP10 (bone morphogenetic protein 10)
- BMPR2 (bone morphogenetic protein receptor type 2)
- BRCA1 (BRCA1 DNA repair associated)
- CCAR2 (cell cycle and apoptosis regulator 2)
- CCDC85B (coiled-coil domain containing 85B)
- CDHR2 (cadherin related family member 2)
- CDKL3 (cyclin dependent kinase like 3)
- CDKN2AIP (CDKN2A interacting protein)
- CDKN2C (cyclin dependent kinase inhibitor 2C)
- CDKN2D (cyclin dependent kinase inhibitor 2D)
- CGRRF1 (cell growth regulator with ring finger domain 1)
- CYP27B1 (cytochrome P450 family 27 subfamily B member 1)
- DACT3 (dishevelled binding antagonist of beta catenin 3)
- DCBLD2 (discoidin, CUB and LCCL domain containing 2)
- DCSTAMP (dendrocyte expressed seven transmembrane protein)
- DCUN1D3 (defective in cullin neddylation 1 domain containing 3)
- DIP2B (disco interacting protein 2 homolog B)
- DUSP10 (dual specificity phosphatase 10)
- EPHA7 (EPH receptor A7)
- FRZB (frizzled related protein)
- GAS1 (growth arrest specific 1)
- GDF15 (growth differentiation factor 15)
- GDF2 (growth differentiation factor 2)
- GJA1 (gap junction protein alpha 1)
- GSK3A (glycogen synthase kinase 3 alpha)
- HNF4A (hepatocyte nuclear factor 4 alpha)
- INHBA (inhibin subunit beta A)
- IP6K2 (inositol hexakisphosphate kinase 2)
- LATS2 (large tumor suppressor kinase 2)
- LOC119868748 (protein WWC3-like)
- MAP2 (microtubule associated protein 2)
- MINAR1 (membrane integral NOTCH2 associated receptor 1)
- MSTN (myostatin)
- MSX1 (msh homeobox 1)
- MT-III (transcription initiation factor TFIID subunit 4)
- MYL2 (myosin light chain 2)
- NAIF1 (nuclear apoptosis inducing factor 1)
- NME6 (NME/NM23 nucleoside diphosphate kinase 6)
- NOG (noggin)
- OSGIN1 (oxidative stress induced growth inhibitor 1)
- OSGIN2 (oxidative stress induced growth inhibitor family member 2)
- OSTN (osteocrin)
- PHB1 (prohibitin 1)
- PPP1R9B (protein phosphatase 1 regulatory subunit 9B)
- PPT1 (palmitoyl-protein thioesterase 1)
- PSRC1 (proline and serine rich coiled-coil 1)
- PTPRJ (protein tyrosine phosphatase receptor type J)
- PTPRS (protein tyrosine phosphatase receptor type S)
- RERG (RAS like estrogen regulated growth inhibitor)
- RTN4 (reticulon 4)
- SEMA3G (semaphorin 3G)
- SESN2 (sestrin 2)
- SFRP1 (secreted frizzled related protein 1)
- SFRP2 (secreted frizzled related protein 2)
- SH3BP4 (SH3 domain binding protein 4)
- SLC6A4 (solute carrier family 6 member 4)
- SLIT2 (slit guidance ligand 2)
- SLIT3 (slit guidance ligand 3)
- SMAD4 (SMAD family member 4)
- SOX17 (SRY-box transcription factor 17)
- SPHK2 (sphingosine kinase 2)
- ST7L (suppression of tumorigenicity 7 like)
- STK11 (serine/threonine kinase 11)
- TBX5 (T-box transcription factor 5)
- TGFB1 (transforming growth factor beta 1)
- TGFB2 (transforming growth factor beta 2)
- TP53 (tumor protein p53)
- ULK1 (unc-51 like autophagy activating kinase 1)
- ULK2 (unc-51 like autophagy activating kinase 2)
- WT1 (WT1 transcription factor)
- WWC1 (WW and C2 domain containing 1)
- WWC2 (WW and C2 domain containing 2)
- WWC3 (WWC family member 3)
